# hypochord development (GO:0055016)

Organism: Danio rerio
Source: FishEnrichr library GO Biological Process GeneRIF
Set type: genes linked to the term through PubMed papers that mention both

Genes (22):
- notch1a (notch receptor 1a)
- pth1r (parathyroid hormone 1 receptor)
- tjp3 (tight junction protein 3)
- dlc (deltaC)
- fras1 (Fraser extracellular matrix complex subunit 1)
- dtnba (dystrobrevin, beta a)
- arl6ip1 (ARL6 interacting reticulophagy regulator 1)
- tjp2b (tight junction protein 2b (zona occludens 2))
- frem2a (FRAS1 related extracellular matrix 2a)
- frem1a (Fras1 related extracellular matrix 1a)
- pthlha (parathyroid hormone-like hormone a)
- twist3 (twist3)
- foxa2 (forkhead box A2)
- dmd (dystrophin)
- cdkl1 (cyclin dependent kinase like 1 (CDC2 related kinase))
- frem1b (Fras1 related extracellular matrix 1b)
- frem2b (FRAS1 related extracellular matrix 2b)
- foxa3 (forkhead box A3)
- tjp1a (tight junction protein 1a)
- col2a1a (collagen, type II, alpha 1a)
- frem3 (Fras1 related extracellular matrix 3)
- sulf1 (sulfatase 1)
